defense response to insect
Arabidopsis thaliana, Gene Ontology annotations

A response to protect an organism from a directly detected or perceived external threat from an insect or insects to that organism.

Identifier: GO:0002213
Synonyms: physiological defense response to insect
Parent terms: is a defense response; is a response to other organism
Aspect: biological process
Evidence codes: IBA biological aspect of ancestor; IDA direct assay; IEA electronic annotation; IEP expression pattern; IMP mutant phenotype

Genes annotated directly (37):
- PP2-A5 (phloem protein 2 A5): acts upstream of or within, IDA PMID:30765478
- MYB34 (myb domain protein 34): acts upstream of or within, IMP PMID:18346197
- MPL1 (Myzus persicae-induced lipase 1): acts upstream of or within, IMP PMID:21105927
- VSP2 (vegetative storage protein 2): acts upstream of or within, IDA PMID:16258019
- AT3G14395 (uncharacterized protein): acts upstream of or within, IDA PMID:28649257
- AT3G10680 (HSP20-like chaperones superfamily protein): acts upstream of or within, IDA PMID:28970334
- AT5G44568 (uncharacterized protein): involved in, IEP PMID:35401621
- TGG1 (thioglucoside glucohydrolase 1): involved in, IMP PMID:16640593
- AT5G44567 (uncharacterized protein): involved in, IEP PMID:35401621; IEA
- AT5G44563 (uncharacterized protein): involved in, IEA
- TGG2 (glucoside glucohydrolase 2): involved in, IMP PMID:16640593
- CYP81D11 (Cytochrome P450 superfamily protein): acts upstream of or within, IMP PMID:18356298
- AT5G44585 (uncharacterized protein): involved in, IEP PMID:35401621; IMP PMID:35401621; IEA
- TRX5 (thioredoxin H-type 5): involved in, IEP PMID:37797370
- AT5G44565 (uncharacterized protein): involved in, IEP PMID:35401621; IEA
- AT5G44574 (uncharacterized protein): involved in, IEP PMID:35401621
- AT3G62590 (alpha/beta-Hydrolases superfamily protein): acts upstream of or within, IMP PMID:29666162 | involved in, IBA
- AT5G44575 (uncharacterized protein): involved in, IEP PMID:35401621; IEA
- AT5G44572 (uncharacterized protein): involved in, IEP PMID:35401621
- AT1G02660 (alpha/beta-Hydrolases superfamily protein): acts upstream of or within, IMP PMID:29666162 | involved in, IBA
- CYP81F2 (cytochrome P450, family 81, subfamily F, polypeptide 2): acts upstream of or within, IMP PMID:19293369
- ORA47 (Integrase-type DNA-binding superfamily protein): acts upstream of or within, IEP PMID:17953483
- AT5G44582 (uncharacterized protein): involved in, IEA
- PAD4 (alpha/beta-Hydrolases superfamily protein): acts upstream of or within, IMP PMID:17725549
- SAG13 (senescence-associated gene 13): acts upstream of or within, IEP PMID:21105927
- UPI (Serine protease inhibitor, potato inhibitor I-type family protein): acts upstream of or within, IMP PMID:21749505
- AT5G65040 (senescence-associated family protein (DUF581)): involved in, IMP PMID:23951039
- AT4G08850 (Leucine-rich repeat receptor-like protein kinase family protein): involved in, IMP PMID:35401621
- CYP94B3 (cytochrome P450, family 94, subfamily B, polypeptide 3): acts upstream of or within, IMP PMID:21576464
- AT5G44570 (uncharacterized protein): involved in, IEP PMID:35401621
- AT5G10290 (leucine-rich repeat transmembrane protein kinase family protein): involved in, IEP PMID:37797370
- CAF1a (Polynucleotidyl transferase, ribonuclease H-like superfamily protein): acts upstream of or within, IEP PMID:17953483
- AT5G00585 (miscRNA): involved in, IEP PMID:35401621; IEA
- SSI2 (Plant stearoyl-acyl-carrier-protein desaturase family protein): acts upstream of or within, IMP PMID:20367470
- GSH1 (glutamate-cysteine ligase): acts upstream of or within, IMP PMID:18466300
- MES5 (methyl esterase 5): involved in, IMP PMID:35474139
- CYP82G1 (cytochrome P450, family 82, subfamily G, polypeptide 1): involved in, IMP PMID:26699853
